gamma-aminobutyric acid:sodium:chloride symporter activity
Homo sapiens, Gene Ontology annotations

Enables the transfer of a solute or solutes from one side of a membrane to the other according to the reaction: gamma-aminobutyric acid(out) + Na+(out) + Cl-(out) = gamma-aminobutyric acid(in) + Na+(in) + Cl(in).

Identifier: GO:0005332
Synonyms: 4-aminobutanoate:sodium symporter activity; 4-aminobutyrate:sodium symporter activity; betaine/GABA:sodium symporter activity; GABA:sodium symporter activity; gamma-aminobutyric acid:sodium symporter activity
Parent terms: is a amino acid:sodium symporter activity; is a organic acid:sodium symporter activity; is a gamma-aminobutyric acid transmembrane transporter activity; is a secondary active monocarboxylate transmembrane transporter activity; is a sodium:chloride symporter activity
Aspect: molecular function
Evidence codes: IBA biological aspect of ancestor; IDA direct assay; IEA electronic annotation; IMP mutant phenotype; ISS sequence or structural similarity; TAS traceable author statement

Genes annotated directly (6):
- SLC6A1 (solute carrier family 6 member 1): enables, IDA (has target start location external side of plasma membrane; has target end location cytoplasmic side of plasma membrane) PMID:10973981; IMP PMID:30132828; TAS; IEA; 1 more
- SLC6A11 (solute carrier family 6 member 11): enables, IDA PMID:7874447; TAS; IEA; IBA
- SLC6A12 (solute carrier family 6 member 12): enables, IDA PMID:7589472; IDA PMID:7861179; IEA; IBA
- SLC6A13 (solute carrier family 6 member 13): enables, IDA PMID:17502375; IDA PMID:22932902; TAS; IEA; 1 more
- SLC6A6 (solute carrier family 6 member 6): enables, ISS; IBA; IEA
- SLC6A8 (solute carrier family 6 member 8): enables, IBA
